Organism: Homo sapiens
Source: Gene Ontology annotations
Aspect: molecular function
Evidence codes: EXP inferred from experiment; IBA biological aspect of ancestor; IDA direct assay; IEA electronic annotation; NAS non-traceable author statement; TAS traceable author statement

Genes annotated directly (2):
- MGAT5B: enables, EXP PMID:12941944; EXP PMID:14623122; IDA PMID:19846580; IEA; 1 more
- MGAT5: enables, IDA PMID:10395745; EXP PMID:17142794; IDA (has input PTPRT; part of protein N-linked glycosylation) PMID:24846175; IDA PMID:30140003; 4 more

GO term: alpha-1,6-mannosylglycoprotein 6-beta-N-acetylglucosaminyltransferase activity
Catalysis of the reaction: UDP-N-acetyl-D-glucosamine + N-acetyl-beta-D-glucosaminyl-1,2-alpha-D-mannosyl-1,3(6)-(N-acetyl-beta-D-glucosaminyl-1,2-alpha-D-mannosyl,1,6(3))-beta-D-mannosyl-1,4-N-acetyl-beta-D-glucosaminyl-R = UDP + N-acetyl-beta-D-glucosaminyl-1,2-(N-acetyl-beta-D-glucosaminyl-1,6)-1,2-alpha-D-mannosyl-1,3(6)-(N-acetyl-beta-D-glucosaminyl-1,2-alpha-D-mannosyl-1,6(3))-beta-D-mannosyl-1,4-N-acetyl-beta-D-glucosaminyl-R. Only branched mannose glycopeptides with non-reducing N-acetylglucosamine terminal residues act as acceptors.
Identifier: GO:0030144
Synonyms: alpha-1,3(6)-mannosylglycoprotein beta-1,6-N-acetylglucosaminyltransferase activity; alpha-1,6-mannosyl-glycoprotein 6-beta-N-acetylglucosaminyltransferase activity
Parent terms: is a acetylglucosaminyltransferase activity; is a catalytic activity, acting on a glycoprotein
